# ZKSCAN1 (zinc finger with KRAB and SCAN domains 1)

Organism: Homo sapiens
Source: ChEA3 tissue library, ovary
Content: genes co-expressed with the factor in samples of this tissue

Co-expressed genes (300):
KDM7A, UBN2, SFT2D2, AKAP9, KMT2C, ZBTB20, PLXDC2, PPP1R9A, PATJ, ZC3H6, KRIT1, GTPBP10, SPG11, ZNF800, DENND11, PHC3, STEAP2, FAM228B, CEP68, EPC1, AGO3, ZNF117, LPP, KLHL24, ATF7IP,
ATP2B4, EXOC4, ZNF680, IRF2BP2, BLOC1S6, TCF4, NFIA, CREBRF, ERV3-1, KCTD12, ZNF518A, KANSL1L, CYP3A5, RGN, ZNF33A, PLCG2, FRK, BMPR2, PCMTD2, C1RL, ZNF91, PEAK1, ZNF506, BTN3A1, MGAT4A,
ZNF43, AC003989.3, PPP4R3B, REST, ZNF737, SCAI, UBR2, GATAD1, ZNF37BP, RSBN1L, ALDH6A1, ACADSB, ZNF655, ZBTB41, ZNF623, TMEM106B, ZNF704, WDPCP, XPNPEP3, RPAP2, KRT18P8, N4BP2L1, RNF152, SH3YL1, ZNF736,
TNRC6B, MKLN1, CLMN, SORL1, RASEF, KIAA1328, YIPF4, AC002429.4, AP000769.1, STAT2, PIAS2, GTF2I, INO80D, ABCC9, SPATA17, ESR1, HLA-DQA1, PLEKHG1, ERBB3, PCMTD1, LIFR, TRIM38, SESN3, ZNF354B, ZBTB37,
PPARA, CH17-78J1.1, PUM2, USP34, MTND5P26, GOLM2, AC007790.4, BIRC6, MBOAT1, AC096664.2, SCAF11, ZBTB44, SMAD2, CLN5, ODF2L, PEX1, GUCY2GP, TRRAP, ZNF626, ZNF678, PNRC1, RP11-401N16.2, PTPN4, HBP1, ARID4B,
ZNF254, PBX1, DNAJC16, ALG10B, NOPCHAP1, ASH1L, ZNF252P, HMGB3P2, ZNF471, LONP2, HOMER2, WASL, ZNF136, RAPGEF5, XIAP, ADAMTSL3, GK5, CCDC91, FGD4, ANKIB1, BEND7, LSM8, AC007325.1, VDAC2P1, CCNG1P1,
ZSCAN30, RP5-1059H15.1, ZNF250, UGT1A2P, ACOX1, FBXO21, LGALS9DP, OR8K4P, PPP1R27, CTD-2207L17.1, ZNF292, PGPEP1, RP11-43P8.2, RP11-580P21.1, MAP3K1, POLR1HASP, SUPT20HL2, CHL1, STON2, Z95114.7, AC092881.1, AC002519.6, CUX1, HINT1P2, FRMD4B,
ZNF280D, PA2G4P2, GTF2IRD2B, KY, SDHCP4, SRGAP3, VPS13D, AC098824.6, KCND2, NUB1, RP11-549B18.3, AC018865.5, ATOSA, AC115617.2, ZNF264, MRTFB, TPM3P2, ITGB8, ARHGAP42P2, TOR1AIP2, PHIP, HIP1, GLUL, ASB3, SYNE2,
USP54, MTND2P2, PAN2, C1QTNF7, TMEM45A, RP11-1267H10.2, NANOGP4, ZBED6, RP11-472F14.4, PTGES3P1, VPS13C, TMT1A, KIAA1217, RP11-340I6.5, EIF2AK2, RP11-119H12.1, AVL9, ARSD, KCNJ5, ZNF493, ZNF844, ZNF862, CDK2AP2P2, DDX6, S100PBP,
STON1, KARS1P1, ATP9B, AC098817.5, LMBR1, NDUFB4P6, TC2N, ZNF273, EPM2AIP1, SLC4A8, HNRNPA3P10, ACTR3C, GABPB2, MIPOL1, INTU, AC004022.7, ZNF394, PURB, ZNF808, MDM4, GLRX5, AZGP1P2, SMIM14, MORC4, ADAM24P,
GNRHR, CCN4, OR9A1P, TTC36, GOLGA6L10, PAIP2B, FBXL4, MPV17L, CCT8P1, MIA3, PCDHA4, TMEM87B, KRABD5, SOD2, AC104058.1, METTL2B, SPMIP5, CP, OR7E41P, KLF3, CHORDC2P, ASTN2, TMEM212, ZDHHC21, ZBTB10,
ZKSCAN3, UBE2V2P3, ASXL2, OR13Z1P, TCEA3, EIF4A2, ZNF502, RP11-548K12.2, AC017035.2, ZYG11B, SYNRG, ARHGAP5, GXYLT2, HOOK3, ZNF33B, TBC1D8B, ZNF708, OR52L1, DDX50P1, TIA1, TCP11L2, ZNF157, RP11-301M17.2, FAM241A, THUMPD1
